Organism: Homo sapiens
Source: Alliance of Genome Resources disease annotations
Evidence codes: IAGP association of genotype and phenotype

Associated genes (1):
- AURKC (aurora kinase C): implicated, IAGP

Disease: spermatogenic failure 5
A spermatogenic failure that is characterized by autosomal recessive inheritance of large-headed, multiflagellar, polyploid spermatozoa that has material basis in mutation in the AURKC gene on chromosome 19q13.
Identifier: DOID:0070183
Synonyms: Infertility associated with multi-tailed spermatozoa and excessive deoxyribonucleic acid; infertility associated with multi-tailed spermatozoa and excessive DNA; infertility associated with multitailed spermatozoa and excessive DNA; macrocephalic sperm head syndrome; male infertility due to macrozoospermia; male infertility with large-headed, multiflagellar, polyploid spermatozoa
Parent terms: is a autosomal recessive disease; is a spermatogenic failure
